CARBARYL
Homo sapiens, DSigDB

Evidence: PubChem bioassay activity

Targets (6):
- KLK5 (kallikrein related peptidase 5)
- AR (androgen receptor): Potency 29.8493 uM
- NFE2L2 (NFE2 like bZIP transcription factor 2): Ratio Potency (uM) 15.3553 uM; Potency 17.2289 uM; Potency 33.4915 uM
- GAA (alpha glucosidase): Potency 35.4813 uM
- AHR (aryl hydrocarbon receptor): Potency 5.308 uM; AhR Potency (uM) 16.1535 uM; Potency 27.306 uM; Potency 35.4813 uM
- VDR (vitamin D receptor): Potency 14.1254 uM
